normal meiotic recombination
Schizosaccharomyces pombe, PomBase single-locus phenotype annotations

A cellular process phenotype in which reciprocal meiotic recombination is normal (i.e. indistinguishable from wild type).

Identifier: FYPO:0000488
Parent terms: is a normal meiotic cell cycle process
Child terms with annotated genes: normal meiotic recombination at CRE promoter (1); normal frequency of meiotic crossover associated with gene conversion (2)

Genes whose perturbation gives this phenotype (4):
- dhp1 (5'-3' exoribonuclease Dhp1): rat1-s5 (unknown, Not assayed or wild type, Other) PMID:9572142
- pnu1 (endodeoxyribonuclease Pnu1): end1-458 (unknown, Not assayed or wild type, Other) PMID:17192844
- rec11 (meiotic cohesin complex STAG protein Rec11): rec11-10D (amino_acid_mutation, Not assayed or wild type, Other) PMID:25993311; rec11delta (deletion, Other) PMID:25993311
- rec8 (meiotic cohesin complex kleisin subunit Rec8): rec8-S412A (amino_acid_mutation, Not assayed or wild type, Other) PMID:25993311; rec8-17A (amino_acid_mutation, Not assayed or wild type, Other) PMID:25993311; rec8-N12A (amino_acid_mutation, Not assayed or wild type, Other) PMID:25993311; 2 more

Further genes annotated to more specific terms (3):
atf1, dmc1, rqh1
